Organism: Homo sapiens
Source: Harmonizome dataset HMDB Metabolites of Enzymes
Set type: metabolite
Association: protein-metabolite associations by manual literature curation
Measurement: association by literature curation

Genes (34):
APOA1 APOA4 APOA5 APOB APOC3 APOE CD36 CEL CES1 CETP CPT1A CPT1B CPT2 DGAT1 DGAT2 LIPA LIPC LIPE LIPF LIPG LPL MGLL MOGAT1 MOGAT2 MOGAT3
MTTP P4HB PLB1 PNLIP PNLIPRP1 PNLIPRP2 PNPLA3 PNPLA4 SLC27A1

Set: TG(20:4(5Z,8Z,11Z,14Z)/18:3(9Z,12Z,15Z)/22:6(4Z,7Z,10Z,13Z,16Z,19Z))
Link: http://www.hmdb.ca/metabolites/HMDB54274
